GO term: putrescine biosynthetic process
Species: Arabidopsis thaliana
Database: Gene Ontology annotations
Description: The chemical reactions and pathways resulting in the formation of putrescine, 1,4-diaminobutane; putrescine can be synthesized from arginine or ornithine and is the metabolic precursor of spermidine and spermine.
Identifier: GO:0009446
Synonyms: putrescine anabolism; putrescine biosynthesis; putrescine formation; putrescine synthesis
Parent terms: is a polyamine biosynthetic process; is a putrescine metabolic process
Aspect: biological process
Evidence codes: IBA biological aspect of ancestor; IDA direct assay; IEA electronic annotation; IGI genetic interaction; IMP mutant phenotype; TAS traceable author statement

Genes annotated directly (6):
- ADC1 (arginine decarboxylase 1): involved in, IBA
- ADC2 (arginine decarboxylase 2): acts upstream of or within, IMP PMID:15733873 | involved in, IBA
- ARGAH1 (arginase): involved in, IDA PMID:28716421; IBA; IEA
- ARGAH2 (Arginase/deacetylase superfamily protein): acts upstream of or within, IDA PMID:28716421; IGI with SGD:S000001667 PMID:28716421 | involved in, IDA PMID:28716421; IBA; IEA
- EMB1873 (porphyromonas-type peptidyl-arginine deiminase family protein): involved in, IEA
- NLP1 (nitrilase-like protein 1): acts upstream of or within, TAS PMID:12435743
